Relations of Homo sapiens FABP1 in MSigDB transcription factor motif sets, through Pathway Commons

FABP1 has its expression controlled by CEBPA; DBP; FOXA1; FOXF2; HNF4A; PITX2; POU3F1; PPARA [PMID 15130092, 16197558, 19710929].